Organism: Mus musculus
Source: Gene Ontology annotations
Aspect: biological process
Evidence codes: IEA electronic annotation; ISO sequence orthology

Genes annotated directly (3):
- Mdm2 (MDM2 proto-oncogene): involved in, ISO
- Rpl23 (ribosomal protein L23): involved in, ISO
- Trp53 (transformation related protein 53): involved in, IEA; ISO

GO term: cellular response to actinomycin D
Any process that results in a change in state or activity of a cell (in terms of movement, secretion, enzyme production, gene expression, etc.) as a result of an actinomycin D stimulus.
Identifier: GO:0072717
Parent terms: is a cellular response to antibiotic; is a response to actinomycin D; is a cellular response to nitrogen compound; is a cellular response to oxygen-containing compound
